Organism: Homo sapiens
Source: Orphanet rare diseases and associated genes

Associated genes (1):
- GLI3 (GLI family zinc finger 3): disease-causing germline mutation(s), PMID:26394607

Disease: Polysyndactyly
Polysyndactyly or PPD4 is a form of preaxial polydactyly of fingers, a limb malformation syndrome, characterized by the presence of a thumb showing the mildest degree of duplication, being broad, bifid or with radially deviated distal phalanx. Syndactyly of various degrees of third-and-fourth fingers is occasionally present.
Identifier: ORPHA:93338
Parent terms: is a Non-syndromic preaxial polydactyly
